# Basal cell, Trachea

Organism: Mus musculus
Source: CellMarker 2.0
Tissue: Trachea
Condition: normal

Marker genes (136):
- 2900026A02Rik (RIKEN cDNA 2900026A02 gene): single-cell sequencing (PMID 30069046)
- Abi3bp (ABI family member 3 binding protein): single-cell sequencing (PMID 30069044, 30069046)
- Acaa1b (acetyl-Coenzyme A acyltransferase 1B): single-cell sequencing (PMID 30069046)
- Adh7 (alcohol dehydrogenase 7 (class IV), mu or sigma polypeptide): single-cell sequencing (PMID 30069044)
- Aldh6a1 (aldehyde dehydrogenase family 6, subfamily A1): single-cell sequencing (PMID 30069046)
- Amotl1 (angiomotin-like 1): single-cell sequencing (PMID 30069046)
- Aqp3 (aquaporin 3): single-cell sequencing (PMID 30069044, 30069046)
- Aqp4 (aquaporin 4): single-cell sequencing (PMID 30069046)
- Ccdc3 (coiled-coil domain containing 3): single-cell sequencing (PMID 30069046)
- Cdh3 (cadherin 3): single-cell sequencing (PMID 30069046)
- Cotl1 (coactosin like F-actin binding protein 1): single-cell sequencing (PMID 30069044)
- Crlf1 (cytokine receptor-like factor 1): single-cell sequencing (PMID 30069044)
- Ctdspl (CTD small phosphatase like): single-cell sequencing (PMID 30069046)
- Dapl1 (death associated protein-like 1): single-cell sequencing (PMID 30069044, 30069046)
- Dcn (decorin): single-cell sequencing (PMID 30069044)
- Defb1 (defensin beta 1): single-cell sequencing (PMID 30069046)
- Dlk2 (delta like non-canonical Notch ligand 2): single-cell sequencing (PMID 30069046)
- Dusp1 (dual specificity phosphatase 1): single-cell sequencing (PMID 30069044)
- Emp1 (epithelial membrane protein 1): single-cell sequencing (PMID 30069044)
- Epas1 (endothelial PAS domain protein 1): single-cell sequencing (PMID 30069044)
- F2r (coagulation factor II thrombin receptor): single-cell sequencing (PMID 30069046)
- F3 (coagulation factor III, tissue factor): single-cell sequencing (PMID 30069044)
- Fam107b (family with sequence similarity 107, member B): single-cell sequencing (PMID 30069044)
- Fat2 (FAT atypical cadherin 2): single-cell sequencing (PMID 30069046)
- Fxyd3 (FXYD domain-containing ion transport regulator 3): single-cell sequencing (PMID 30069044)
- Fzd8 (frizzled class receptor 8): single-cell sequencing (PMID 30069046)
- Gas6 (growth arrest specific 6): single-cell sequencing (PMID 30069046)
- Gdpd2 (glycerophosphodiester phosphodiesterase domain containing 2): single-cell sequencing (PMID 30069046)
- Gfra1 (glial cell line derived neurotrophic factor family receptor alpha 1): single-cell sequencing (PMID 30069046)
- Glul (glutamate-ammonia ligase): single-cell sequencing (PMID 30069046)
- Gm10073 (predicted pseudogene 10073): single-cell sequencing (PMID 30069046)
- Gm12857 (predicted gene 12857): single-cell sequencing (PMID 30069046)
- Gm13827: single-cell sequencing (PMID 30069046)
- Gm14633 (predicted gene 14633): single-cell sequencing (PMID 30069046)
- Gm15427 (predicted pseudogene 15427): single-cell sequencing (PMID 30069046)
- Gm15500 (predicted pseudogene 15500): single-cell sequencing (PMID 30069046)
- Gm17541 (predicted gene, 17541): single-cell sequencing (PMID 30069046)
- Gm20302 (predicted gene, 20302): single-cell sequencing (PMID 30069046)
- Gm4997 (predicted gene 4997): single-cell sequencing (PMID 30069046)
- Gm5805 (predicted gene 5805): single-cell sequencing (PMID 30069046)
- Gm6085 (predicted gene 6085): single-cell sequencing (PMID 30069046)
- Gm7536 (predicted gene 7536): single-cell sequencing (PMID 30069046)
- Gsta4 (glutathione S-transferase, alpha 4): single-cell sequencing (PMID 30069044)
- Gstm2 (glutathione S-transferase, mu 2): single-cell sequencing (PMID 30069044, 30069046)
- Hlf (HLF transcription factor, PAR bZIP family): single-cell sequencing (PMID 30069046)
- Hpgd (hydroxyprostaglandin dehydrogenase 15 (NAD)): single-cell sequencing (PMID 30069044, 30069046)
- Hspa1a (heat shock protein family A (Hsp70) member 1A): single-cell sequencing (PMID 30069044)
- Hspb1 (heat shock protein family B (small) member 1): single-cell sequencing (PMID 30069044)
- Icam1 (intercellular adhesion molecule 1): single-cell sequencing (PMID 30069044, 30069046)
- Id1 (inhibitor of DNA binding 1, HLH protein): single-cell sequencing (PMID 30069044)
- Igfbp7 (insulin-like growth factor binding protein 7): single-cell sequencing (PMID 30069044)
- Junb (jun B proto-oncogene, AP-1 transcription factor subunit): single-cell sequencing (PMID 30069044)
- Krt15 (keratin 15): single-cell sequencing (PMID 30069044)
- Krt17 (keratin 17): single-cell sequencing (PMID 30069044)
- Krt5 (keratin 5): experiment (PMID 33216742); single-cell sequencing (PMID 30069044)
- Ldlrap1 (low density lipoprotein receptor adaptor protein 1): single-cell sequencing (PMID 30069046)
- Mylip (myosin regulatory light chain interacting protein): single-cell sequencing (PMID 30069046)
- Ndrg1 (N-myc downstream regulated gene 1): single-cell sequencing (PMID 30069046)
- Ndrg2 (N-myc downstream regulated gene 2): single-cell sequencing (PMID 30069046)
- Ngfr (nerve growth factor receptor (TNFR superfamily, member 16)): single-cell sequencing (PMID 30069046)
- Nop53 (NOP53 ribosome biogenesis factor): reported as Gltscr2; single-cell sequencing (PMID 30069046)
- Notch1 (notch 1): single-cell sequencing (PMID 30069046)
- Ntf3 (neurotrophin 3): single-cell sequencing (PMID 30069046)
- Nxn (nucleoredoxin): single-cell sequencing (PMID 30069046)
- Oat (ornithine aminotransferase): single-cell sequencing (PMID 30069044)
- Olfml2a (olfactomedin-like 2A): single-cell sequencing (PMID 30069046)
- Pcolce (procollagen C-endopeptidase enhancer protein): single-cell sequencing (PMID 30069044)
- Pdpn (podoplanin): experiment (PMID 33216742)
- Pdzd2 (PDZ domain containing 2): single-cell sequencing (PMID 30069046)
- Perp (PERP, TP53 apoptosis effector): single-cell sequencing (PMID 30069044)
- Phlda3 (pleckstrin homology like domain, family A, member 3): single-cell sequencing (PMID 30069044, 30069046)
- Pik3r1 (phosphoinositide-3-kinase regulatory subunit 1): single-cell sequencing (PMID 30069046)
- Procr (protein C receptor, endothelial): single-cell sequencing (PMID 30069046)
- Rack1 (receptor for activated C kinase 1): reported as Gnb2l1; single-cell sequencing (PMID 30069046)
- Rbms3 (RNA binding motif, single stranded interacting protein): single-cell sequencing (PMID 30069046)
- Rnd3 (Rho family GTPase 3): single-cell sequencing (PMID 30069046)
- RP23-151G22.1: single-cell sequencing (PMID 30069046)
- RP23-263B18.4: single-cell sequencing (PMID 30069046)
- RP24-291E8.2: single-cell sequencing (PMID 30069046)
- Rpl13 (ribosomal protein L13): single-cell sequencing (PMID 30069044)
- Rpl13-ps3 (ribosomal protein L13, pseudogene 3): single-cell sequencing (PMID 30069046)
- Rpl18-ps1 (ribosomal protein L18, pseudogene 1): single-cell sequencing (PMID 30069046)
- Rpl18-ps2 (ribosomal protein L18, pseudogene 2): single-cell sequencing (PMID 30069046)
- Rpl18a (ribosomal protein L18A): single-cell sequencing (PMID 30069046)
- Rpl18a-ps1 (ribosomal protein L18A, pseudogene 1): single-cell sequencing (PMID 30069046)
- Rpl23 (ribosomal protein L23): single-cell sequencing (PMID 30069046)
- Rpl26 (ribosomal protein L26): single-cell sequencing (PMID 30069046)
- Rpl28 (ribosomal protein L28): single-cell sequencing (PMID 30069046)
- Rpl30 (ribosomal protein L30): single-cell sequencing (PMID 30069046)
- Rpl35rt (ribosomal protein L35, retrotransposed): single-cell sequencing (PMID 30069046)
- Rpl37 (ribosomal protein L37): single-cell sequencing (PMID 30069046)
- Rpl4 (ribosomal protein L4): single-cell sequencing (PMID 30069044)
- Rpl7 (ribosomal protein L7): single-cell sequencing (PMID 30069046)
- Rpl8 (ribosomal protein L8): single-cell sequencing (PMID 30069044)
- Rpl9 (ribosomal protein L9): single-cell sequencing (PMID 30069046)
- Rpl9-ps6 (ribosomal protein L9, pseudogene 6): single-cell sequencing (PMID 30069046)
- Rplp0 (ribosomal protein lateral stalk subunit P0): single-cell sequencing (PMID 30069044)
- Rps10 (ribosomal protein S10): single-cell sequencing (PMID 30069046)
- Rps12-ps3 (ribosomal protein S12, pseudogene 3): single-cell sequencing (PMID 30069046)
- Rps14 (ribosomal protein S14): single-cell sequencing (PMID 30069046)
- Rps15-ps2 (ribosomal protein S15, pseudogene 2): single-cell sequencing (PMID 30069046)
- Rps16-ps2 (ribosomal protein S16, pseudogene 2): single-cell sequencing (PMID 30069046)
- Rps18 (ribosomal protein S18): single-cell sequencing (PMID 30069044, 30069046)
- Rps18-ps3 (ribosomal protein S18, pseudogene 3): single-cell sequencing (PMID 30069046)
- Rps19 (ribosomal protein S19): single-cell sequencing (PMID 30069046)
- Rps2 (ribosomal protein S2): single-cell sequencing (PMID 30069044)
- Rps21 (ribosomal protein S21): single-cell sequencing (PMID 30069046)
- Rps23-ps1 (ribosomal protein S23, pseudogene 1): single-cell sequencing (PMID 30069046)
- Rps23-ps2 (ribosomal protein S23, pseudogene 2): single-cell sequencing (PMID 30069046)
- Rps25-ps1 (ribosomal protein S25, pseudogene 1): single-cell sequencing (PMID 30069046)
- Rps27 (ribosomal protein S27): single-cell sequencing (PMID 30069046)
- Rps27a-ps1 (ribosomal protein S27A, pseudogene 1): single-cell sequencing (PMID 30069046)
- Rps27rt (ribosomal protein S27, retrogene): single-cell sequencing (PMID 30069046)
- Rps3 (ribosomal protein S3): single-cell sequencing (PMID 30069046)
- Rps4x (ribosomal protein S4, X-linked): single-cell sequencing (PMID 30069044)
- Rps5 (ribosomal protein S5): single-cell sequencing (PMID 30069044)
- Rps8 (ribosomal protein S8): single-cell sequencing (PMID 30069044)
- S100a14 (S100 calcium binding protein A14): single-cell sequencing (PMID 30069044)
- S100a16 (S100 calcium binding protein A16): single-cell sequencing (PMID 30069044)
- Sat1 (spermidine/spermine N1-acetyl transferase 1): single-cell sequencing (PMID 30069044)
- Sdc1 (syndecan 1): single-cell sequencing (PMID 30069044, 30069046)
- Sesn1 (sestrin 1): single-cell sequencing (PMID 30069046)
- Sfn (stratifin): single-cell sequencing (PMID 30069044)
- Sgk1 (serum/glucocorticoid regulated kinase 1): single-cell sequencing (PMID 30069044)
- Sh3bgrl3 (SH3 domain binding glutamic acid-rich protein-like 3): single-cell sequencing (PMID 30069044)
- Sorcs2 (sortilin-related VPS10 domain containing receptor 2): single-cell sequencing (PMID 30069046)
- Sord (sorbitol dehydrogenase): single-cell sequencing (PMID 30069044)
- Sult1d1 (sulfotransferase family 1D, member 1): single-cell sequencing (PMID 30069044)
- Tacstd2 (tumor-associated calcium signal transducer 2): single-cell sequencing (PMID 30069044)
- Tgm2 (transglutaminase 2, C polypeptide): single-cell sequencing (PMID 30069046)
- Tppp (tubulin polymerization promoting protein): single-cell sequencing (PMID 30069046)
- Tpt1-ps3 (tumor protein, translationally-controlled, pseudogene 3): single-cell sequencing (PMID 30069046)
- Trp63 (transformation related protein 63): experiment (PMID 33216742)
- Ugt2b34 (UDP glucuronosyltransferase 2 family, polypeptide B34): single-cell sequencing (PMID 30069046)
- Upk1b (uroplakin 1B): single-cell sequencing (PMID 30069044)
- Zfp296 (zinc finger protein 296): single-cell sequencing (PMID 30069044)

Cell Ontology: CL:0000646
Papers: A revised airway epithelial hierarchy includes CFTR-expressing ionocytes. Nature 2018 (PMID 30069044) | A single-cell atlas of the airway epithelium reveals the CFTR-rich pulmonary ionocyte. Nature 2018 (PMID 30069046) | SCRINSHOT enables spatial mapping of cell states in tissue sections with single-cell resolution. PLoS biology 2020 (PMID 33216742)
